Werdnig-Hoffmann disease
Mus musculus, Rat Genome Database disease ontology annotations

A childhood spinal muscular atrophy that is a severe form and is characterized by muscle weakness onset from birth to six months of age, the inability to sit unassisted and that has material basis in a mutation or deletion in the telomeric copy of the SMN gene, known as SMN1, on chromosome 5q13.

Identifier: DOID:13137
Synonyms: acute spinal muscular atrophy; hereditary motor neuropathy proximal type I; HMN (hereditary motor neuropathy) proximal type I; infantile muscular atrophy; infantile spinal muscular atrophy; progressive muscular atrophy of infancy
Parent terms: is a childhood spinal muscular atrophy
Evidence codes: IAGP association of genotype and phenotype; ISO sequence orthology

Genes annotated directly (3):
- Vps54 (VPS54 GARP complex subunit): IAGP from MouseDO
- Sptan1 (spectrin alpha, non-erythrocytic 1): ISO from ClinVar PMID:25741868
- Smn1 (survival motor neuron 1): IAGP from MouseDO; ISO from OMIM; ISO from ClinVar PMID:10205265
